GO term: positive regulation of appetite
Species: Sus scrofa
Database: Gene Ontology annotations
Description: Any process that increases appetite.
Identifier: GO:0032100
Synonyms: up regulation of appetite; up-regulation of appetite; upregulation of appetite
Parent terms: is a positive regulation of response to food; is a regulation of appetite
Aspect: biological process
Evidence codes: IBA biological aspect of ancestor; IEA electronic annotation; ISS sequence or structural similarity

Genes annotated directly (4):
- AGRP (agouti related neuropeptide): involved in, IEA
- GHRL (ghrelin and obestatin prepropeptide): involved in, IBA; IEA; ISS
- GHSR (growth hormone secretagogue receptor): involved in, IEA
- NPY (neuropeptide Y): involved in, ISS
